GO term: DNA replication termination
Species: Escherichia coli K-12
Database: Gene Ontology annotations
Description: The process in which DNA replication at a replication fork ceases; occurs when the replication fork reaches a specific termination site or when two replication forks meet.
Identifier: GO:0006274
Parent terms: is a DNA metabolic process; part of DNA-templated DNA replication
Child terms with annotated genes: replication fork arrest involved in DNA replication termination (1)
Aspect: biological process
Evidence codes: EXP inferred from experiment; IDA direct assay; IEA electronic annotation

Genes annotated directly (4):
- tus (DNA replication terminus site-binding protein): acts upstream of or within, IDA PMID:9334221 | involved in, IEA
- sbcB (exodeoxyribonuclease I): acts upstream of or within, EXP PMID:29208713
- sbcC (ATP-dependent structure-specific DNA nuclease - SbcC subunit): acts upstream of or within, EXP PMID:29208713
- sbcD (ATP-dependent structure-specific DNA nuclease - SbcD subunit): acts upstream of or within, EXP PMID:29208713
